# Ealaa

Organism: Caenorhabditis elegans
Source: WormBase anatomy annotations

embryonic cell

Genes expressed here (6):
- elt-2 (Transcription factor elt-2): WBPaper00003129
- F53H8.3 (Major facilitator superfamily (MFS) profile domain-containing protein): WBPaper00005281
- hcp-3 (Histone H3-like centromeric protein hcp-3): uncertain, WBPaper00005281
- nhr-79 (Nuclear hormone receptor family member nhr-79;Nuclear receptor domain-containing protein): WBPaper00005281
- odd-1 (Protein odd-skipped-related 1)
- rsks-1 (Ribosomal protein S6 kinase beta): WBPaper00005281

Genes expressed here: WBPaper00040986 (4):
ceh-21 ges-1 R144.3 swsn-7

Identifier: WBbt:0005901
Parent terms: is a E lineage cell; is a embryonic cell
